PMC3470785-NIHMS377161-supplement-3.pdf-34-HOXA9 HOXA9
Homo sapiens, Enrichr library Rummagene transcription factors

Study: PMC3470785
Set type: gene sets mined from supplementary tables of open-access papers
Resource: https://rummagene.com/

Genes (36):
ADRB3, ARHGAP24, BAZ2B, BBS4, CRISPLD1, DKK2, EYA4, FATE1, FBXO2, GATAD2B, GLUL, HOXB5, IFRD2, INSL3, ITPK1, LIPH, METTL13, NVL, OTUD7A, PDE4A, PHF2, PIGA, PPWD1, PTTG1IP, RHOB,
SH3BGRL3, SPATS1, TNFRSF10A, TNFRSF10B, TNFRSF10C, TNFRSF10D, TRAFD1, VPS45, ZCCHC10, ZNF207, ZW10
